# phenotypic switching (GO:0036166)

Organism: Homo sapiens
Source: miEAA, GO Annotations mature

microRNAs (1):
- hsa-miR-21-5p
